Organism: Homo sapiens
Source: GenCC gene-disease validity submissions

Genes (3):
- KCNN4 (potassium calcium-activated channel subfamily N member 4): supportive (autosomal dominant, Orphanet) PMID:26148990 PMID:26198474
- PIEZO1 (piezo type mechanosensitive ion channel component 1 (Er blood group)): supportive (autosomal dominant, Orphanet) PMID:22529292 PMID:23695678
- SLC4A1 (solute carrier family 4 member 1 (Diego blood group)): supportive (autosomal dominant, Orphanet) PMID:16227998

Disease: dehydrated hereditary stomatocytosis
Identifier: MONDO:0017910
